Organism: Homo sapiens
Source: Gene Ontology annotations
Aspect: biological process
Evidence codes: IBA biological aspect of ancestor; IEA electronic annotation; ISS sequence or structural similarity

Genes annotated directly (5):
- CFAP69 (cilia and flagella associated protein 69): involved in, ISS; IBA; IEA
- CNGB1 (cyclic nucleotide gated channel subunit beta 1): involved in, ISS (occurs in olfactory epithelial cell); IEA
- CTSH (cathepsin H): involved in, IEA
- MMP14 (matrix metallopeptidase 14): involved in, IEA
- SLC24A4 (solute carrier family 24 member 4): involved in, ISS (occurs in olfactory epithelial cell); IEA

GO term: response to odorant
Any process that results in a change in state or activity of a cell or an organism (in terms of movement, secretion, enzyme production, gene expression, etc.) as a result of an odorant stimulus. An odorant is any substance capable of stimulating the sense of smell.
Identifier: GO:1990834
Parent terms: is a response to chemical
